Transcription factor: NKX6-2 (NK6 homeobox 2)
Species: Homo sapiens
Database: ChEA3 tissue library, fibroblast
Content: genes co-expressed with the factor in samples of this tissue

Co-expressed genes (300):
TREH, DOC2A, NSUN5P2, EMILIN3, XXBAC-BCX105D18.9, GCC1, PNLIPP1, GMEB1, BRICD5, RASSF9, CATSPERH, FOXH1, RP11-574K11.31, RAB6C, RP11-346C16.4, LDLRAD2, BEND2, RAD9A, TMEM168, PRR27, KCNN1, WIPF2, CEP76, SLC44A4, RPS28,
PAICSP1, P2RY11, STAB1, IL2RG, ATP6V1C2, CCDC74BP1, IL18BP, YIPF2, EID2B, GPM6A, CXXC5, GS1-393G12.13, TMEM184A, ACTG1P23, TLR10, HCFC1R1, PAXIP1, LTO1, PRICKLE4, PYHIN1, CAPN12, MAP2K7, ZNF177, POLR1G, GRM1,
IQANK1, FAM197Y3, SLC46A1, PCDHB9, FAM197Y7, AGO4, PPT2-EGFL8, DEGS2, CNTD1, TAF10, ACTR3C, RP11-147I3.1, CCNI2, SLC2A4, CTD-2192J16.22, MIEF2, NACA4P, GPR62, ZBTB7A, ACTA1, RP11-694O4.1, RPL17-C18orf32, MLLT3, FAM135A, ME2,
RNASEK-C17orf49, RP11-346I3.2, LMOD3, MTND4P35, RP11-315D16.2, WIPF3, CD72, UBE2Q2P1, PCDHB13, CCR10, SYNJ2BP, CDH26, METRN, CCDC69, RPL26P19, FOXP1, JMJD8, DHRS7, TTC28, RNF214, PLCE1, AC079753.4, QTRT2, GPX1P1, SYDE2,
SPOUT1, RP11-153I24.5, TEN1-CDK3, RNF39, CAPS, TFEB, CNDP1, CXCR2, NEGR1, CIDEB, NCR1, UBE2W, LYZ, MPHOSPH8, DLEC1, PTCD1, PLTP, RPL3P4, FAM107A, ATP5F1AP2, TPH1, ATP2A1, MEFV, TRAPPC5, LCMT2,
SLC39A4, EML6, RP11-229P13.2, VTI1BP1, HSPA4, GRM6, C2orf92, RPLP1, SNX20, SEPTIN7P9, FAM78B, ZNF215, BDNF, PCSK7, LSMEM2, DRC12, CHRNE, RP11-365F18.3, SNRNP35, HMGB1P39, ZNF385C, CISD3, KB-1027C11.4, TMEM79, RP11-542C16.2,
THG1L, PIPSL, NEDD4L, PRRG3, MRNIP, DISP2, ASB18, DGCR6, AC007192.4, FUZ, TFDP2, TOMM7, SETD6, MXD3, RPL30P15, ORAI2, ZNF785, BAIAP3, CXCR5, HRK, ZNF26, EME1, RPS26, CMB9-22P13.1, ANK3,
DGAT1, ITFG2, ASB15, NEIL1, RP11-468E2.4, HOXC9, SPINK9, RNF168, RAB11FIP1, POLR2E, CCDC107, VSIG1, FRA10AC1, SLC25A33, POLR2J3, RPL35A, BRF2, EGFL8, ERN2, PLD4, ADAP2, EIF2S2, AGBL4, RBM25, NFATC2IP,
MILR1, MTDH, NPRL3, PRKAR2A, TNFSF14, MTND2P12, UPF3A, SPATA21, A1BG, UVSSA, TIMM13, UBXN11, MALSU1, ST20, CRK, UQCC2, GID4, IFITM10, MMACHC, RP11-331G2.6, CMTM7, CIITA, ABCF1, PHKG1, KLK11,
SEC62, PCDHGA10, OGG1, GTF2H5, RRAGC, PMFBP1, POU2F2, ANP32B, MACC1, GTF2IP13, PABPC1P11, YWHAQP5, LRTOMT, ABHD1, NARF, SLC8B1, UGT2B11, SMIM22, EIF5B, ATP5MG, RPSAP48, PDZD7, UBALD2, NR1I3, GGNBP2,
TKFC, MT-ND6, PLEKHA3, LDB3, RP11-47I22.4, SPAG8, CIMIP2A, CCDC34, COA8, PUDP, ONECUT3, FAM227B, MRPL51, ECI1, MPI, PLD5, YWHAB, EIF2S2P4, POFUT4, ABCC6, ARPC5L, ZNF584, RPL36, NSRP1, PPM1K,
TMEM223, RP11-1021N1.1, ZNF567, FAM110A, CTC-479C5.12, B3GNT4, LINC02210, ZRANB3, MTND6P4, AL928654.7, CWF19L2, HOXD11, CHMP3, CSPP1, SRPK2P1, CCDC144CP, IKZF3, NDUFA3, SLC5A2, ZNF428, RNASEH2C, LRRC47, TREX2, AC105339.1, SHH
